Dihydropyrimidinuria ORPHA:38874
Homo sapiens, Enrichr library Orphanet Augmented 2021

Set type: genes associated with a disease
Resource: http://www.orphadata.org/

Genes (101):
- ABCG8 (ATP binding cassette subfamily G member 8)
- ACMSD (aminocarboxymuconate semialdehyde decarboxylase)
- ACOT12 (acyl-CoA thioesterase 12)
- ACSM5 (acyl-CoA synthetase medium chain family member 5)
- ACSM5P1 (acyl-CoA synthetase medium chain family member 5 pseudogene 1)
- ADH1A (alcohol dehydrogenase 1A (class I), alpha polypeptide)
- AFM (afamin)
- AGXT2 (alanine--glyoxylate aminotransferase 2)
- AHSG (alpha 2-HS glycoprotein)
- AKR1C4 (aldo-keto reductase family 1 member C4)
- ALB (albumin)
- ALDOB (aldolase, fructose-bisphosphate B)
- AMBP (alpha-1-microglobulin/bikunin precursor)
- ANGPTL3 (angiopoietin like 3)
- APCS (amyloid P component, serum)
- APOA5 (apolipoprotein A5)
- APOC3 (apolipoprotein C3)
- APOH (apolipoprotein H)
- BHMT (betaine--homocysteine S-methyltransferase)
- C3P1 (complement 3 precursor pseudogene)
- C6 (complement C6)
- C8A (complement C8 alpha chain)
- C8B (complement C8 beta chain)
- C9 (complement C9)
- CCND2P1 (cyclin D2 pseudogene 1)
- CFHR2 (complement factor H related 2)
- CFHR4 (complement factor H related 4)
- CFHR5 (complement factor H related 5)
- CPB2 (carboxypeptidase B2)
- CPN1 (carboxypeptidase N subunit 1)
- CRP (C-reactive protein)
- CYP2A6 (cytochrome P450 family 2 subfamily A member 6)
- CYP2C8 (cytochrome P450 family 2 subfamily C member 8)
- CYP4A11 (cytochrome P450 family 4 subfamily A member 11)
- CYP7A1 (cytochrome P450 family 7 subfamily A member 1)
- DAO (D-amino acid oxidase)
- DPYS (dihydropyrimidinase)
- F11 (coagulation factor XI)
- F13B (coagulation factor XIII B chain)
- F2 (coagulation factor II, thrombin)
- F9 (coagulation factor IX)
- FCN2 (ficolin 2)
- FETUB (fetuin B)
- FGA (fibrinogen alpha chain)
- FGB (fibrinogen beta chain)
- FGG (fibrinogen gamma chain)
- FGL1 (fibrinogen like 1)
- FOLH1B (folate hydrolase 1B (pseudogene))
- GBP7 (guanylate binding protein 7)
- GC (GC vitamin D binding protein)
- GCGR (glucagon receptor)
- GSTA2 (glutathione S-transferase alpha 2)
- GYS2 (glycogen synthase 2)
- HABP2 (hyaluronan binding protein 2)
- HAO1 (hydroxyacid oxidase 1)
- HAO2 (hydroxyacid oxidase 2)
- HPX (hemopexin)
- HRG (histidine rich glycoprotein)
- ITIH1 (inter-alpha-trypsin inhibitor heavy chain 1)
- KNG1 (kininogen 1)
- LBP (lipopolysaccharide binding protein)
- LPA (lipoprotein(a))
- MAT1A (methionine adenosyltransferase 1A)
- MBL2 (mannose binding lectin 2)
- MTND4P20 (MT-ND4 pseudogene 20)
- NAT8 (N-acetyltransferase 8 (putative))
- OIT3 (oncoprotein induced transcript 3)
- OR10J6P (olfactory receptor family 10 subfamily J member 6 pseudogene)
- OTC (ornithine transcarbamylase)
- PAH (phenylalanine hydroxylase)
- PLA2G12B (phospholipase A2 group XIIB)
- PLG (plasminogen)
- PON1 (paraoxonase 1)
- PRODH2 (proline dehydrogenase 2)
- RTP3 (receptor transporter protein 3)
- SAA4 (serum amyloid A4, constitutive)
- SERPINA11 (serpin family A member 11)
- SERPINA4 (serpin family A member 4)
- SERPINA6 (serpin family A member 6)
- SERPINA7 (serpin family A member 7)
- SERPINC1 (serpin family C member 1)
- SLC17A1 (solute carrier family 17 member 1)
- SLC17A2 (solute carrier family 17 member 2)
- SLC17A3 (solute carrier family 17 member 3)
- SLC22A10 (solute carrier family 22 member 10 (gene/pseudogene))
- SLC22A7 (solute carrier family 22 member 7)
- SLC25A47 (solute carrier family 25 member 47)
- SLC28A1 (solute carrier family 28 member 1)
- SLC2A2 (solute carrier family 2 member 2)
- SLCO1B1 (solute carrier organic anion transporter family member 1B1)
- SMUG1P1 (single-strand-selective monofunctional uracil-DNA glycosylase 1 pseudogene 1)
- SRD5A2 (steroid 5 alpha-reductase 2)
- TAT (tyrosine aminotransferase)
- TDO2 (tryptophan 2,3-dioxygenase)
- TPPP2 (tubulin polymerization promoting protein family member 2)
- UGT1A4 (UDP glucuronosyltransferase family 1 member A4)
- UGT1A9 (UDP glucuronosyltransferase family 1 member A9)
- UGT2B10 (UDP glucuronosyltransferase family 2 member B10)
- UGT2B27P (UDP glucuronosyltransferase family 2 member B27, pseudogene)
- UGT2B4 (UDP glucuronosyltransferase family 2 member B4)
- UROC1 (urocanate hydratase 1)
